Organism: Homo sapiens
Source: miEAA, GO Annotations indirect mature

microRNAs (10):
- hsa-miR-29a-3p
- hsa-miR-4424
- hsa-miR-4668-3p
- hsa-miR-4698
- hsa-miR-4735-5p
- hsa-miR-4760-3p
- hsa-miR-520a-5p
- hsa-miR-525-5p
- hsa-miR-548c-3p
- hsa-miR-8063

microRNA set: cross-receptor inhibition within G protein-coupled receptor heterodimer (GO:0038041)
